# NDUFS5

Organism: Homo sapiens
Source: Harmonizome dataset Pathway Commons Protein-Protein Interactions
Set type: interacting protein
Association: protein-protein associations from low-throughput or high-throughput protein-protein interaction data
Measurement: association by data aggregation

NADH dehydrogenase (ubiquinone) Fe-S protein 5, 15kDa (NADH-coenzyme Q reductase). This gene is a member of the NADH dehydrogenase (ubiquinone) iron-sulfur protein family. The encoded protein is a subunit of the NADH:ubiquinone oxidoreductase (complex I), the first enzyme complex in the electron transport chain located in the inner mitochondrial membrane. Alternative splicing results in multiple transcript variants and pseudogenes have been identified on chromosomes 1, 4 and 17. [provided by RefSeq, May 2010] (NCBI Entrez Gene Database, 4725)

Genes (84):
- COX6B1 (cytochrome c oxidase subunit 6B1)
- NTM (neurotrimin)
- CNTN1 (contactin 1)
- RAC1 (Rac family small GTPase 1)
- NDUFV3 (NADH:ubiquinone oxidoreductase subunit V3)
- UBC (ubiquitin C)
- NDUFB7 (NADH:ubiquinone oxidoreductase subunit B7)
- CD59 (CD59 molecule (CD59 blood group))
- GNAZ (G protein subunit alpha z)
- TPP1 (tripeptidyl peptidase 1)
- CYC1 (cytochrome c1)
- CLTC (clathrin heavy chain)
- NDUFA10 (NADH:ubiquinone oxidoreductase subunit A10)
- STXBP1 (syntaxin binding protein 1)
- EPB41L3 (erythrocyte membrane protein band 4.1 like 3)
- NDUFB9 (NADH:ubiquinone oxidoreductase subunit B9)
- NDUFS4 (NADH:ubiquinone oxidoreductase subunit S4)
- NDUFC2 (NADH:ubiquinone oxidoreductase subunit C2)
- STX1B (syntaxin 1B)
- COX5B (cytochrome c oxidase subunit 5B)
- STX1A (syntaxin 1A)
- COX5A (cytochrome c oxidase subunit 5A)
- CNP (2',3'-cyclic nucleotide 3' phosphodiesterase)
- COX6A1 (cytochrome c oxidase subunit 6A1)
- DPYSL2 (dihydropyrimidinase like 2)
- NDUFA5 (NADH:ubiquinone oxidoreductase subunit A5)
- SIRPA (signal regulatory protein alpha)
- PLP1 (proteolipid protein 1)
- ALDOC (aldolase, fructose-bisphosphate C)
- NDUFA9 (NADH:ubiquinone oxidoreductase subunit A9)
- SNAP25 (synaptosome associated protein 25)
- GNB1 (G protein subunit beta 1)
- NDUFA2 (NADH:ubiquinone oxidoreductase subunit A2)
- SEPTIN7 (septin 7)
- COXFA4 (cytochrome c oxidase associated subunit FA4)
- NDUFB5 (NADH:ubiquinone oxidoreductase subunit B5)
- NDUFS1 (NADH:ubiquinone oxidoreductase core subunit S1)
- NDUFS7 (NADH:ubiquinone oxidoreductase core subunit S7)
- GFAP (glial fibrillary acidic protein)
- SLC6A1 (solute carrier family 6 member 1)
- NDUFA7 (NADH:ubiquinone oxidoreductase subunit A7)
- PRNP (prion protein (Kanno blood group))
- UQCRC2 (ubiquinol-cytochrome c reductase core protein 2)
- NDUFB11 (NADH:ubiquinone oxidoreductase subunit B11)
- NDUFA11 (NADH:ubiquinone oxidoreductase subunit A11)
- NDUFS3 (NADH:ubiquinone oxidoreductase core subunit S3)
- NEGR1 (neuronal growth regulator 1)
- FBN2 (fibrillin 2)
- NPTN (neuroplastin)
- NDUFB8 (NADH:ubiquinone oxidoreductase subunit B8)
- HTT (huntingtin)
- UQCRH (ubiquinol-cytochrome c reductase hinge protein)
- GNB2 (G protein subunit beta 2)
- VDAC1 (voltage dependent anion channel 1)
- VDAC3 (voltage dependent anion channel 3)
- SYT2 (synaptotagmin 2)
- GPM6A (glycoprotein M6A)
- NDUFA8 (NADH:ubiquinone oxidoreductase subunit A8)
- THY1 (Thy-1 cell surface antigen)
- NDUFS2 (NADH:ubiquinone oxidoreductase core subunit S2)
- NDUFS6 (NADH:ubiquinone oxidoreductase subunit S6)
- GNAO1 (G protein subunit alpha o1)
- VDAC2 (voltage dependent anion channel 2)
- COX6C (cytochrome c oxidase subunit 6C)
- NDUFA6 (NADH:ubiquinone oxidoreductase subunit A6)
- BASP1 (brain abundant membrane attached signal protein 1)
- CA4 (carbonic anhydrase 4)
- OPCML (opioid binding protein/cell adhesion molecule like)
- NDUFS8 (NADH:ubiquinone oxidoreductase core subunit S8)
- NDUFB10 (NADH:ubiquinone oxidoreductase subunit B10)
- DIRAS2 (DIRAS family GTPase 2)
- SYP (synaptophysin)
- NDUFA12 (NADH:ubiquinone oxidoreductase subunit A12)
- NDUFAF1 (NADH:ubiquinone oxidoreductase complex assembly factor 1)
- LANCL1 (LanC like glutathione S-transferase 1)
- SLC25A12 (solute carrier family 25 member 12)
- UQCRC1 (ubiquinol-cytochrome c reductase core protein 1)
- NDUFV2 (NADH:ubiquinone oxidoreductase core subunit V2)
- NDUFB3 (NADH:ubiquinone oxidoreductase subunit B3)
- YWHAG (tyrosine 3-monooxygenase/tryptophan 5-monooxygenase activation protein gamma)
- NDUFV1 (NADH:ubiquinone oxidoreductase core subunit V1)
- NDUFA13 (NADH:ubiquinone oxidoreductase subunit A13)
- NR4A2 (nuclear receptor subfamily 4 group A member 2)
- NDUFB6 (NADH:ubiquinone oxidoreductase subunit B6)

Link: http://www.ncbi.nlm.nih.gov/gene/4725
